Organism: Homo sapiens
Source: Harmonizome dataset DISEASES Curated Gene-Disease Association Evidence Scores 2025
Set type: disease
Association: gene-disease associations by integrating evidence from manual literature curation
Measurement: association by literature curation

Genes (8):
TYR, DCT, OCA2, SLC24A5, TYRP1, SLC45A2, MC1R, LRMDA

Gene set: Oculocutaneous albinism
An autosomal recessive disease characterized by abnormal pigmentation of the skin, hair and eyes. (Human Disease Ontology, DOID_0050632)
